# ATP-dependent protein folding chaperone

Organism: Mus musculus
Source: Gene Ontology annotations
Aspect: molecular function
Evidence codes: IEA electronic annotation; ISO sequence orthology; ISS sequence or structural similarity

Binding to a protein or a protein-containing complex to assist the protein folding process, driven by ATP hydrolysis.

Genes annotated directly (5):
- Tor1a (torsin family 1, member A (torsin A)): enables, ISS; IEA; ISO
- Lonp1 (lon peptidase 1, mitochondrial): enables, ISS (part of 'de novo' protein folding); IEA; ISO
- Hspd1 (heat shock protein 1 (chaperonin)): enables, IEA; ISS; ISO
- Dnaja3 (DnaJ heat shock protein family (Hsp40) member A3): enables, ISO
- Hsp90b1 (heat shock protein 90, beta (Grp94), member 1): enables, IEA; ISO

Genes annotated directly: enables, IEA (14):
- Cct2 (chaperonin containing TCP1 subunit 2)
- Cct4 (chaperonin containing TCP1 subunit 4)
- Cct5 (chaperonin containing TCP1 subunit 5)
- Cct3 (chaperonin containing TCP1 subunit 3)
- Clpx (caseinolytic mitochondrial matrix peptidase chaperone subunit)
- Hsp90aa1 (heat shock protein 90, alpha (cytosolic), class A member 1)
- Hsp90ab1 (heat shock protein 90 alpha (cytosolic), class B member 1)
- Cct8l1 (chaperonin containing TCP1 subunit 8-like 1)
- Cct7 (chaperonin containing TCP1 subunit 7)
- Trap1 (TNF receptor-associated protein 1)
- Cct6a (chaperonin containing TCP1 subunit 6A)
- Tcp1 (t-complex protein 1)
- Cct8 (chaperonin containing TCP1 subunit 8)
- Cct6b (chaperonin containing TCP1 subunit 6B)

Identifier: GO:0140662
Parent terms: is a protein folding chaperone; is a ATP-dependent activity
